Gene list: phosphotransferase activity, for other substituted phosphate groups (GO:0016780)
Species: Caenorhabditis elegans
Database: WormEnrichr library GO Molecular Function 2018
Set type: genes annotated to a Gene Ontology molecular function

Genes (13):
- algn-7 (UDP-N-acetylglucosamine--dolichyl-phosphate N-acetylglucosaminephosphotransferase)
- cept-1 (diacylglycerol cholinephosphotransferase)
- cept-2 (diacylglycerol cholinephosphotransferase)
- ept-1 (EthanolaminePhosphoTransferase 1 homolog)
- F53B1.2 (Sphingomyelin synthase-related 1)
- pign-1 (GPI ethanolamine phosphate transferase 1)
- pigo-1 (GPI ethanolamine phosphate transferase 3)
- sms-1 (Phosphatidylcholine:ceramide cholinephosphotransferase 1)
- sms-2 (Phosphatidylcholine:ceramide cholinephosphotransferase 2)
- sms-3 (Putative phosphatidylcholine:ceramide cholinephosphotransferase 3;Sphingomyelin synthase-like domain-containing protein)
- sms-5 (Sphingomyelin synthase-related 2)
- T04G9.4 (L-aminoadipate-semialdehyde dehydrogenase-phosphopantetheinyl transferase)
- T28H10.1 (L-aminoadipate-semialdehyde dehydrogenase-phosphopantetheinyl transferase)
